Organism: Homo sapiens
Source: Probes & Drugs

Targets (4):
- AMPC: biochemical pActivity 5.85
- CPT1A (carnitine palmitoyltransferase 1A): activator
- CPT1B (carnitine palmitoyltransferase 1B): activator; biochemical pActivity 4.0
- CPT2 (carnitine palmitoyltransferase 2): biochemical pActivity 4.0

Compound: LEVOCARNITINE
